# ZNF311 (zinc finger protein 311)

Organism: Homo sapiens
Source: ChEA3 tissue library, adipose
Content: genes co-expressed with the factor in samples of this tissue

Co-expressed genes (300):
ZNF572, CBX3, RBMX2, RPS23, C9orf40, ACTL6A, BTF3, RPL6, RPS7, TOMM20, EIF3H, NCBP2, IFT52, CWC27, EEF1G, THOC7, SMIM10, DARS1, RPL26, NAT1, DSCC1, RSL24D1, ESD, KARS1, HPF1,
TMA16, PAIP1, ENOPH1, TCEA1, RPS24, TSN, KATNA1, MED10, FBXO4, ERP44, XRCC4, YAE1, PFDN4, PGBD1, RPL15, RPL14, ADH5, ACYP1, NUDT21, ABITRAM, SMIM30, RPL11, SRI, TMEM14A, MEAF6,
DNAJC8, RPL7, RPL37, MIS18A, IER3IP1, METTL18, RTRAF, RPS17, IFT46, MFF, SNRPB2, EIF3E, NAA20, BIVM, SF3A3, FBL, HMGN4, RWDD4, EAPP, SELENOF, RPL36A, PSMG2, SUMO1, BOD1, EIF3L,
MAGEE1, MGME1, URI1, RPL24, GOPC, SLC35B3, TMEM242, RPS4X, NACA, C1GALT1C1L, SPCS2, CCT8, PPP1R7, SLBP, CCDC25, EXOSC9, PTGES3, RPL22, RPS27A, TMEM50A, CCDC34, PSMD13, RPL27, SSR2, GMPR2,
CEP20, HESX1, C3orf18, CTNNBL1, ZNF300, ZCCHC10, CDC26, RPS25, RBIS, SS18L2, RWDD2B, PSMA1, DSN1, ERLIN1, CBX3P2, AZI2, BORA, SDHAF3, CNIH1, MTERF3, EIF2S2, SRP68, GLT8D1, SRP9, RPL35A,
SF3B6, AP3M2, RPL10, RPS15A, AATF, EIF2A, PCID2, NKAPD1, RP11-163O19.8, RPF1, NR2C2AP, MKS1, UNC50, DENR, PPIH, WDR53, TSEN15, INPP1, MIS12, CCT6A, MIMS2, UBR7, DUSP12, NUP54, FRG1CP,
COMMD3, ZBED8L, ACTR6, EIF3M, DHX40, SPESP1, LYAR, PSMC5, ADPRM, EID1, CFAP300, RPL12, BCAS2, INTS14, TTC1, DDX1, HMGN1, RPP30, THAP1, UBE2E1, FIGNL1, NUDT15, BLMH, COIL, MZT1,
ARL2BP, SAP18, GSKIP, FASTKD3, ANKRA2, PDAP1, CENPS, AK6, AP1AR, SYF2, RALA, PIH1D2, SUPT3H, SRSF9, ATF4, BRK1, CHMP5, PLRG1, CD63, RMI1, EIF3I, NKAPL, RPL39, ZBED8, ERH,
IFT25, C8orf48, UBE2J1, UBE2V2, RPS12, RYK, POLR2C, COPZ2, VIPAS39, DCTD, RP11-562I5.1, TEX30, TCEAL1, MOCS2, MRFAP1L1, PJVK, PPP2R3C, RPA1, TWF1, BUD13, TAF7, SNRPE, HTATIP2, IFTAP, ZNF691,
XRCC6, ZFAND1, PSMA4, EML5, TIMM9, SSB, PSMC6, MYL12B, IMPDH2, ZNF239, NGDN, PRKAG1, PPP1R8, PCNP, SSBP1, TMEM42, RPL23, PSMD5, CDNF, RP11-798K23.5, PCMT1, C18ORF21, PBDC1, GORAB, TMEM126B,
CFAP53, SLC35A1, JRKL, CETN3, PRNP, EEF1B2, SUCLG2, KRCC1, FRG1DP, ATG4C, PMPCB, AP3S1, RLIG1, GLOD4, FANCF, CCDC77, FCF1P2, RHEB, FUNDC1, TMEM35B, SNU13, C1D, TTF1, C20orf96, RPL34,
ANXA2, SEC61G, ABRAXAS2, DORIP1, RPL30, POLE3, HARS2, RRAGA, POMP, AGA, NFYB, PARL, CGRRF1, LSM2, OLA1, RP9, APEX1, CDK7, ROM1, PCGF6, UBA3, MRPL1, SEPHS1, PDCD5, QARS
